Med28
Mus musculus, miEAA, miRTarBase mature

microRNAs (5):
- mmu-miR-3065-5p
- mmu-miR-340-5p
- mmu-miR-495-3p
- mmu-miR-742-3p
- mmu-miR-1192
